Organism: Rattus norvegicus
Source: miEAA, GO Annotations indirect mature

microRNAs (3):
- rno-miR-124-3p
- rno-miR-140-3p
- rno-miR-195-5p

microRNA set: endocytosis (GO:0006897)
